hsa-miR-3189-5p
Homo sapiens, Harmonizome dataset TargetScan Predicted Conserved microRNA Targets

Link: http://www.targetscan.org/cgi-bin/targetscan/vert_70/targetscan.cgi?mirg=hsa-miR-3189-5p
Set type: microRNA
Association: target gene-microRNA associations predicted using conserved miRNA seed sequences
Measurement: association by computational motif search

Genes (103):
THAP1, ZBTB3, SORCS3, REV3L, NR3C2, FAM221B, BRD10, PSME1, PFDN5, FAM169A, CHMP4C, SETBP1, BCL11A, MTR, TIMELESS, PTPRU, ESRRA, ERI3, ULK3, SBNO1, B4GALNT1, RBM14, OTUD5, RND2, RNF220,
RASSF8, HDGF, TRABD2B, PHC2, FOSL2, HMGA1, KMT2D, ALDH3A2, CPSF6, CFAP263, ZEB2, CACNG2, LRRFIP2, IER2, TPM3, BRD3, CASQ1, TBX6, DHDDS, YTHDC1, SNX9, FNDC5, RAPGEF2, MAP3K12, CPSF7,
SLC4A4, STIP1, FBXW7, ALG9, KAT7, GLIS3, MFHAS1, ARPP19, CELF3, GPR173, MYLK4, DGAT1, DIAPH1, RTN2, PPP1R3F, TRAM2, CREBZF, STK40, ERC1, SINHCAF, OLA1, ZFP36, TIMM17B, KLHL29, GGA2,
POU6F1, IFFO2, SUDS3, PPARGC1B, MEX3A, NOVA2, SMAD4, DAGLA, NRK, NXF1, CNR1, TCF4, SRRM4, BDH1, XPO4, ZBTB47, RBM3, EYA3, KIAA0930, KCNQ4, KLF12, CCDC50, LIF, GATAD2B, CSNK1G1,
FMNL3, DLG2, SOX12
